sensorineural hearing loss
Xenopus tropicalis, Alliance of Genome Resources disease annotations

An inner ear disease that is characterized by hearing loss resulting from damage to the cochlea, auditory nerve and/or brainstem.

Identifier: DOID:10003
Synonyms: central hearing loss; cochlear hearing loss; perceptive deafness; perceptive hearing loss; perceptive hearing loss or deafness; sensorineural deafness
Parent terms: is a inner ear disease; is a Hearing Loss
Child terms with annotated genes: Usher syndrome (15); autosomal dominant nonsyndromic deafness (74); autosomal recessive nonsyndromic deafness (87); X-linked nonsyndromic deafness (7); Bart-Pumphrey syndrome (1); Bjornstad syndrome (1); Athabaskan brainstem dysgenesis syndrome (1); Brown-Vialetto-Van Laere syndrome (3); Townes-Brocks syndrome (5); autosomal dominant cerebellar ataxia, deafness and narcolepsy (1); cortical deafness (12); EAST syndrome (5); MYH-9 related disease (3); Pendred syndrome (3); Griscelli syndrome (5); hypoparathyroidism-deafness-renal disease syndrome (1); combined pituitary hormone deficiency 3 (1); autosomal recessive distal renal tubular acidosis 3 with or without sensorineural hearing loss (1); early-childhood-onset neurodegeneration with retinitis pigmentosa, sensorineural hearing loss, and demyelinating peripheral neuropathy (1); autosomal recessive spinocerebellar ataxia 19 (1); Heimler syndrome 1 (1); split hand-foot malformation 1 with sensorineural hearing loss (1); ocular albinism with sensorineural deafness (1); thiamine-responsive megaloblastic anemia syndrome (5); Donnai-Barrow syndrome (1); Bartter disease type 4A (1); Bartter disease type 4b (1); Charcot-Marie-Tooth disease type 1E (1); Charcot-Marie-Tooth disease type 2J (1); Charcot-Marie-Tooth disease X-linked recessive 4 (1); dilated cardiomyopathy 1J (1); Wolfram syndrome 2 (1); uveal coloboma-cleft lip and palate-intellectual disability (1); histiocytosis-lymphadenopathy plus syndrome (1); craniofacial-deafness-hand syndrome (1); Vohwinkel syndrome (1); dominant optic atrophy plus syndrome (1); palmoplantar keratoderma-deafness syndrome (1); corneal dystrophy-perceptive deafness syndrome (1); DOORS syndrome (2); high myopia-sensorineural deafness syndrome (1); Ayme-Gripp syndrome (1); aminoglycoside-induced deafness (1); Johanson-Blizzard syndrome (1)
Evidence codes: IEA electronic annotation

Associated genes (121):
- apoe (apolipoprotein E): implicated via orthology, IEA based on APOE (Hsa)
- arc (activity-regulated cytoskeleton-associated protein): marker via orthology, IEA based on Arc (Rno)
- arrb2 (arrestin beta 2): implicated via orthology, IEA based on Arr2 (Dme)
- atoh7 (atonal bHLH transcription factor 7): implicated via orthology, IEA based on ato (Dme)
- atp1a1 (ATPase Na+/K+ transporting subunit alpha 1): marker via orthology, IEA based on Atp1a1 (Rno)
- atp1a3 (ATPase, Na+/K+ transporting, alpha 3 polypeptide): implicated via orthology, IEA based on ATP1A3 (Hsa)
- atp1b1 (ATPase Na+/K+ transporting subunit beta 1): marker via orthology, IEA based on Atp1b1 (Rno)
- bcap31 (B cell receptor associated protein 31): implicated via orthology, IEA based on BCAP31 (Hsa)
- bdnf (brain-derived neurotrophic factor): marker via orthology, IEA based on Bdnf (Rno)
- bsnd (barttin CLCNK-type chloride channel accessory beta subunit): implicated via orthology, IEA based on BSND (Hsa)
- calb1 (calbindin 1): marker via orthology, IEA based on Calb1 (Rno)
- camk2a (calcium/calmodulin dependent protein kinase (CaM kinase) II alpha): marker via orthology, IEA based on Camk2a (Rno)
- camk2b (calcium/calmodulin dependent protein kinase (CaM kinase) II beta): marker via orthology, IEA based on Camk2b (Rno)
- cat (catalase, gene 1): marker via orthology, IEA based on Cat (Rno); IEA based on CAT (Hsa) | implicated via orthology, IEA based on CAT (Hsa)
- cat.2 (catalase, gene 2): marker via orthology, IEA based on Cat (Rno); IEA based on CAT (Hsa) | implicated via orthology, IEA based on CAT (Hsa)
- cat.3 (catalase, gene 3): implicated via orthology, IEA based on CAT (Hsa) | marker via orthology, IEA based on CAT (Hsa); IEA based on Cat (Rno)
- ccs (copper chaperone for superoxide dismutase): implicated via orthology, IEA based on CCS1 (Sce)
- cdh23 (cadherin-related 23): implicated via orthology, IEA based on CDH23 (Hsa)
- cfi (complement factor I): marker via orthology, IEA based on Cfi (Rno)
- clcnka (chloride channel protein ClC-Ka): implicated via orthology, IEA based on CLCNKA (Hsa)
- cntn1 (contactin 1): marker via orthology, IEA based on Cntn1 (Rno)
- diaph1 (diaphanous related formin 1): implicated via orthology, IEA based on DIAPH1 (Hsa)
- dnaaf4 (dynein axonemal assembly factor 4): implicated via orthology, IEA based on Dnaaf4 (Dme)
- dnah11 (dynein axonemal heavy chain 11): implicated via orthology, IEA based on Dhc93AB (Dme)
- dnah5 (dynein axonemal heavy chain 5): implicated via orthology, IEA based on Dhc1 (Dme)
- dnah9 (dynein, axonemal, heavy chain 9): implicated via orthology, IEA based on Dhc93AB (Dme)
- dnai2 (dynein axonemal intermediate chain 2): implicated via orthology, IEA based on Dnai2 (Dme)
- edn1 (endothelin 1): implicated via orthology, IEA based on EDN1 (Hsa)
- ednrb (endothelin receptor type B): implicated via orthology, IEA based on Ednrb (Rno)
- eya4 (EYA transcriptional coactivator and phosphatase 4): implicated via orthology, IEA based on EYA4 (Hsa)
- f2 (coagulation factor II, thrombin): implicated via orthology, IEA based on F2 (Hsa)
- f5 (coagulation factor V (proaccelerin, labile factor)): implicated via orthology, IEA based on F5 (Hsa)
- fgf3 (fibroblast growth factor 3): implicated via orthology, IEA based on FGF3 (Hsa)
- gabra1 (gamma-aminobutyric acid (GABA) A receptor, alpha 1): marker via orthology, IEA based on Gabra1 (Rno)
- gad1 (glutamate decarboxylase 1): marker via orthology, IEA based on Gad1 (Rno)
- gap43 (growth associated protein 43): marker via orthology, IEA based on Gap43 (Rno)
- gas2 (growth arrest specific 2): implicated via orthology, IEA based on Gas2 (Mmu)
- gata3 (GATA binding protein 3): implicated via orthology, IEA based on GATA3 (Hsa)
- ggps1 (geranylgeranyl diphosphate synthase 1): implicated via orthology, IEA based on GGPS1 (Hsa)
- gja1 (gap junction protein alpha 1): implicated via orthology, IEA based on GJA1 (Hsa)
- gjb2 (gap junction protein beta 2): implicated via orthology, IEA based on GJB2 (Hsa), GJB6 (Hsa) | marker via orthology, IEA based on Gjb2 (Rno)
- gjb3 (gap junction protein beta 3): implicated via orthology, IEA based on GJB3 (Hsa)
- gpsm2 (G-protein signaling modulator 2): implicated via orthology, IEA based on GPSM2 (Hsa)
- gpx3 (glutathione peroxidase 3): implicated via orthology, IEA based on GPX3 (Hsa)
- gsdme (gasdermin E): implicated via orthology, IEA based on GSDME (Hsa)
- gstm1 (glutathione S-transferase mu 1): implicated via orthology, IEA based on GSTM1 (Hsa)
- gstt1 (glutathione S-transferase theta 1): implicated via orthology, IEA based on GSTT1 (Hsa)
- hsp70 (heat shock 70kDa protein): implicated via orthology, IEA based on HSPA1A (Hsa), HSPA1B (Hsa), HSPA1L (Hsa)
- hspa1b (heat shock protein family A (Hsp70) member 1B): implicated via orthology, IEA based on HSPA1A (Hsa), HSPA1B (Hsa), HSPA1L (Hsa)
- hspa1l (heat shock protein family A (Hsp70) member 1 like): implicated via orthology, IEA based on HSPA1A (Hsa), HSPA1B (Hsa), HSPA1L (Hsa)
- iars2 (isoleucyl-tRNA synthetase 2, mitochondrial): implicated via orthology, IEA based on IARS2 (Hsa)
- ifng (interferon gamma): implicated via orthology, IEA based on IFNG (Hsa)
- igf1 (insulin like growth factor 1): marker via orthology, IEA based on IGF1 (Hsa)
- il4r (interleukin 4 receptor): implicated via orthology, IEA based on IL4R (Hsa)
- il6 (interleukin 6): implicated via orthology, IEA based on IL6 (Hsa) | marker via orthology, IEA based on IL6 (Hsa), Il6 (Rno)
- itga2 (integrin subunit alpha 2): implicated via orthology, IEA based on ITGA2 (Hsa)
- kcnj10 (potassium inwardly rectifying channel subfamily J member 10): marker via orthology, IEA based on Kcnj10 (Rno)
- kcnq4 (potassium channel, voltage gated KQT-like subfamily Q, member 4): implicated via orthology, IEA based on KCNQ4 (Hsa)
- lnx2 (ligand of numb-protein X 2): implicated via orthology, IEA based on inaD (Dme)
- LOC100488102 (dynein heavy chain 5, axonemal): implicated via orthology, IEA based on Dhc1 (Dme)
- LOC100493774 (myosin-10): implicated via orthology, IEA based on MYH14 (Hsa)
- LOC100494743 (intercellular adhesion molecule 5): implicated via orthology, IEA based on Icam1 (Rno)
- LOC100494903 (intercellular adhesion molecule 5): implicated via orthology, IEA based on Icam1 (Rno)
- LOC105948365 (uncharacterized LOC105948365): implicated via orthology, IEA based on IL4R (Hsa)
- LOC108644500 (intercellular adhesion molecule 3): implicated via orthology, IEA based on Icam1 (Rno)
- lta (lymphotoxin alpha): implicated via orthology, IEA based on LTA (Hsa)
- mbl2 (mannose binding lectin 2): implicated via orthology, IEA based on MBL2 (Hsa)
- mhc1-uaa (major histocompatibility complex, class I, UA alpha chain): implicated via orthology, IEA based on HLA-B (Hsa)
- mhc1-uca (major histocompatibility complex, class 1, UC alpha chain): implicated via orthology, IEA based on HLA-B (Hsa)
- mhc2-daa (major histocompatibility complex, class II, DA alpha): implicated via orthology, IEA based on HLA-DQA1 (Hsa)
- mhc2-dab (major histocompatibility complex, class II, DA beta): implicated via orthology, IEA based on HLA-DRB1 (Hsa)
- mmp1 (matrix metallopeptidase 1): implicated via orthology, IEA based on MMP1 (Hsa)
- mrps12 (mitochondrial ribosomal protein S12): implicated via orthology, IEA based on tko (Dme)
- mthfr (methylenetetrahydrofolate reductase (NAD(P)H)): implicated via orthology, IEA based on MTHFR (Hsa)
- mtr (5-methyltetrahydrofolate-homocysteine methyltransferase): implicated via orthology, IEA based on MTR (Hsa)
- myh9 (myosin heavy chain 9): implicated via orthology, IEA based on MYH9 (Hsa)
- myo1a (myosin IA): implicated via orthology, IEA based on MYO1A (Hsa)
- myo6 (myosin VI): implicated via orthology, IEA based on MYO6 (Hsa)
- myo7a (myosin 7a): implicated via orthology, IEA based on MYO7A (Hsa)
- naa80 (N(alpha)-acetyltransferase 80, NatH catalytic subunit): implicated via orthology, IEA based on NAA80 (Hsa)
- ngf (nerve growth factor): marker via orthology, IEA based on NGF (Hsa)
- nherf1 (NHERF family PDZ scaffold protein 1): implicated via orthology, IEA based on nherf1a (Dre)
- nob1 (NIN1 (RPN12) binding protein 1 homolog): marker via orthology, IEA based on Nob1 (Rno)
- nos3 (nitric oxide synthase 3): implicated via orthology, IEA based on NOS3 (Hsa)
- nr3c1 (nuclear receptor subfamily 3 group C member 1): marker via orthology, IEA based on Nr3c1 (Rno)
- ogg1 (8-oxoguanine DNA glycosylase): implicated via orthology, IEA based on OGG1 (Hsa)
- opn4 (opsin 4): implicated via orthology, IEA based on Rh5 (Dme), Rh6 (Dme)
- opn4b (melanopsin B): implicated via orthology, IEA based on Rh5 (Dme), Rh6 (Dme)
- patj (PATJ, crumbs cell polarity complex component): implicated via orthology, IEA based on inaD (Dme)
- pnpt1 (polyribonucleotide nucleotidyltransferase 1): implicated via orthology, IEA based on PNPT1 (Hsa)
- pon2 (paraoxonase 2): implicated via orthology, IEA based on PON2 (Hsa)
- proc (protein C, inactivator of coagulation factors Va and VIIIa): implicated via orthology, IEA based on PROC (Hsa)
- ptgds (prostaglandin D2 synthase): marker via orthology, IEA based on Ptgds (Rno)
- rrm2b (ribonucleotide reductase M2 B (TP53 inducible)): implicated via orthology, IEA based on RRM2B (Hsa)
- scarb1 (scavenger receptor class B member 1): implicated via orthology, IEA based on santa-maria (Dme)
- sell (selectin L): marker via orthology, IEA based on Sell (Rno)
- serpine1 (serpin peptidase inhibitor, clade E (nexin, plasminogen activator inhibitor type 1), member 1): implicated via orthology, IEA based on SERPINE1 (Hsa)
- sirt3 (sirtuin 3): marker via orthology, IEA based on Sirt3 (Rno)
- slc12a2 (solute carrier family 12 member 2): marker via orthology, IEA based on Slc12a2 (Rno) | implicated via orthology, IEA based on SLC12A2 (Hsa)
- slc26a5 (solute carrier family 26 member 5): marker via orthology, IEA based on Slc26a5 (Rno) | implicated via orthology, IEA based on SLC26A5 (Hsa)
- slc44a4 (solute carrier family 44 member 4): implicated via orthology, IEA based on slc44a4 (Dre)
- slc7a14 (solute carrier family 7 member 14): implicated via orthology, IEA based on Slc7a14 (Mmu)
- slc7a8 (solute carrier family 7 member 8): implicated via orthology, IEA based on Slc7a8 (Mmu)
- slitrk6 (SLIT and NTRK like family member 6): implicated via orthology, IEA based on Slitrk6 (Mmu)
- sod1 (superoxide dismutase 1): implicated via orthology, IEA based on SOD1 (Hsa)
- sod2 (superoxide dismutase 2): marker via orthology, IEA based on Sod2 (Rno) | implicated via orthology, IEA based on SOD2 (Hsa)
- strc (stereocilin): implicated via orthology, IEA based on STRC (Hsa)
- tbc1d24 (TBC1 domain family member 24): implicated via orthology, IEA based on TBC1D24 (Hsa)
- tbx1 (T-box 1): implicated via orthology, IEA based on TBX1 (Hsa)
- tecta (tectorin alpha gene 1): implicated via orthology, IEA based on TECTA (Hsa)
- tmc1 (transmembrane channel like 1): implicated via orthology, IEA based on TMC1 (Hsa)
- tmie (transmembrane inner ear): implicated via orthology, IEA based on TMIE (Hsa)
- tmprss3 (transmembrane serine protease 3): implicated via orthology, IEA based on TMPRSS3 (Hsa)
- tmtc2 (transmembrane and tetratricopeptide repeat containing 2): implicated via orthology, IEA based on TMTC2 (Hsa)
- tnf (tumor necrosis factor): marker via orthology, IEA based on TNF (Hsa), Tnf (Rno) | implicated via orthology, IEA based on TNF (Hsa)
- vps33b (vacuolar protein sorting 33 homolog B): implicated via orthology, IEA based on VPS33B (Hsa)
- wfs1 (Wolfram syndrome 1 (wolframin)): implicated via orthology, IEA based on WFS1 (Hsa)
- whrn (whirlin): implicated via orthology, IEA based on WHRN (Hsa)
- XB22062350 (provisional ortholog of N-acetyltransferase 2): implicated via orthology, IEA based on NAT2 (Hsa)
- XB5786944 (provisional ortholog of ligand of numb-protein X 2): implicated via orthology, IEA based on inaD (Dme)
- zmynd10 (zinc finger MYND-type containing 10): implicated via orthology, IEA based on Zmynd10 (Dme)

Further genes annotated to more specific terms (185):
abcc1, acta1, acta2, acta4, actb, actc1, actg1, adcy1, adgrv1, afg2b, aifm1, arsg, atoh1, atp11a, atp6v0a4, atp6v1b1, bcs1l, bdp1, cabp2, ccdc50, cd164l2, cdc14a, cdc14b, ceacam8l, cib2,
cisd2, cldn14, cldn6, cldn6.2, clic5, clrn1, clrn2, coch, col4a6, crym, dact1, dcdc2, diablo, diaph2, diaph3, dlx5, dmxl2, dnmt1, elmod3, epha10.2, eps8, eps8l2, espn, esrp1, esrrb,
fdxr, foxi1, gab1, gipc3, gpr156, grap, grb2, greb1l, grhl2, grxcr1, grxcr2, hars1, hars2, hgf, homer2, hoxa1, kars1, kcnj12, kcnj14, kcnj2, kcnj4, kitlg, klc4, lhfpl3, lhfpl4,
lhx3, lmx1a, LOC100486915, LOC100489252, LOC100491706, LOC100493418, LOC100494817, LOC100498521, LOC108644478, LOC116411534, loxhd1, lrp2, maf, map1b, marveld2, mcm2, met, MGC75582, minar2, mitf, mlph, mpz, mpzl2, myh11, myo3a,
myo5a, myo5b, myo5c, nars2, nlrp12, nlrp3l, opa1, osbpl2, otoa, otof, otog, otogl, p2rx2, pax3, pcdh15, pde1c, pdzd7, pex1, pi4kb, pjvk, pkhd1l1, pls1, pmp22, pou3f4, pou4f3,
ppip5k2, prps1, prpsap1, prpsap2, ptprq, rab27a, rdx, rest, ripor2, ror1, s1pr2, sall1, sall2, sall3, sall4, scd, serpinb6, six1, slc17a8, slc19a1, slc19a2, slc19a3.3, slc19a3.4, slc26a4, slc26a4l,
slc29a3, slc4a11, slc4a7, slc52a1, slc52a3, slc9a1, smpx, spns2, stx4, syne4, tbc1d24.2, thoc1, timm8a, timm8b, tmem132e, tmem43, tmtc4, tnc, tomt, tprn, triobp, trmu, trpv4, trpv4l, trpv4l.2,
trpv4l.3, trrap, tspear, ubr1, ush1c, ush1g, usp48, wbp2, XB5918805, yap1
